Compound: SB-284852-BT
Species: Homo sapiens
Database: Probes & Drugs

Targets (8):
- CSNK1D (casein kinase 1 delta): inhibitor; biochemical pActivity 6.38
- CSNK1E (casein kinase 1 epsilon): inhibitor; biochemical pActivity 6.2
- HSP90B1 (heat shock protein 90 beta family member 1): inhibitor; biochemical pActivity 6.99
- MAP2K1 (mitogen-activated protein kinase kinase 1): inhibitor; biochemical pActivity 5.61
- MAP2K2 (mitogen-activated protein kinase kinase 2): inhibitor; biochemical pActivity 5.63
- MAPK11 (mitogen-activated protein kinase 11): inhibitor; biochemical pActivity 6.29
- MAPK14 (mitogen-activated protein kinase 14): inhibitor; biochemical pActivity 8.08
- MAPKAPK2 (MAPK activated protein kinase 2): inhibitor; biochemical pActivity 8.16
